GO term: sulfate transmembrane transport
Species: Arabidopsis thaliana
Database: Gene Ontology annotations
Description: The directed movement of sulfate across a membrane.
Identifier: GO:1902358
Synonyms: sulphate transport
Parent terms: is a inorganic anion transport; is a transmembrane transport; is a sulfur compound transport
Aspect: biological process
Evidence codes: IBA biological aspect of ancestor; IEA electronic annotation; IEP expression pattern; IGI genetic interaction; IMP mutant phenotype

Genes annotated directly (9):
- AST56 (STAS domain / Sulfate transporter family): acts upstream of or within, IGI with SGD:S000000498, SGD:S000004082 PMID:10929111 | involved in, IEA
- DIC2 (dicarboxylate carrier 2): involved in, IBA
- DIC3 (dicarboxylate carrier 3): involved in, IBA
- SULTR1;1 (sulfate transporter 1;1): acts upstream of or within, IGI with SGD:S000000498, SGD:S000004082 PMID:10929111; IEP PMID:18400935 | involved in, IEA
- SULTR2;1 (slufate transporter 2;1): acts upstream of or within, IGI with SGD:S000000498, SGD:S000004082 PMID:10929111 | involved in, IEA
- SULTR3;1 (sulfate transporter 3;1): acts upstream of or within, IMP PMID:23095126 | involved in, IEA
- UCP5 (uncoupling protein 5): involved in, IBA
- VIP1 (VIRE2-interacting protein 1): acts upstream of or within, IMP PMID:20547563
- WOL (CHASE domain containing histidine kinase protein): involved in, IMP PMID:15144379

Genes annotated directly: involved in, IEA (8):
- SULTR4;1 (sulfate transporter 4.1)
- SULTR3;5 (sulfate transporter 3;5)
- AST91 (sulfate transporter 91)
- SULTR1;3 (sulfate transporter 1;3)
- SULTR1;2 (sulfate transporter 1;2)
- SULTR3;4 (sulfate transporter 3;4)
- SULTR3;2 (sulfate transporter 3;2)
- SULTR4;2 (sulfate transporter 4;2)
